Set: mmu-miR-151-5p
Species: Mus musculus
Database: Enrichr library TargetScan microRNA 2017
Set type: predicted targets of a microRNA
Resource: http://www.targetscan.org/

Genes (639):
Lrrc10, Akap13, Hes6, Dyrk1b, Hdac7, Mcf2l, Lmtk2, Kpna4, Syndig1, Bdnf, Nek1, Adgrl1, Ptpn14, Dtna, Chn2, Snx1, Zbtb37, St18, Rab3b, Arnt2, Dnajb12, Gnpda1, Cd96, Ccdc85c, Sh2d2a,
Tgoln2, Sp5, Smad5, Dnm2, Myzap, Smim12, Kcnab2, Strn, Impdh1, Zfp365, Sorcs2, Postn, Cygb, Cit, Alpi, Fbln5, Nav2, Kcmf1, Cadm2, Cotl1, Prkce, Bcar1, Epb41l4b, Arf3, Synj1,
Atad3a, Eogt, Rcc2, Thpo, Ctsf, Phlda1, Ifi44l, Atg12, Clip2, Zdhhc18, Zcchc14, Pakap, Hmgn1, Spock2, Got2, Meltf, Slc36a2, Clstn1, Wnt10b, Man1b1, Diras2, Trp73, Klhl21, Cyth1, Prr29,
Abcc5, Rasl10b, Fcer1g, Tnpo2, Zfp652, Ndufb4, Flt3, Pcgf3, Adam22, Kcne1, Aph1a, Gltp, Mvb12b, Gigyf2, Znfx1, Ntrk2, Tgfbr2, KIAA0355, Il1rapl1, Hvcn1, Drp2, Npc2, Hal, Mri1, Zbtb7a,
Ap3b1, Hook1, Tacc1, Osr2, Zpbp2, Unc79, Alx4, Mbnl3, Ywhae, Lrp2, Tchp, Slc35b4, POLR2J3, Ccnd2, Rapgef3, Prrc2b, Zfp445, Ctif, Lmo1, Larp1, Zfp629, Ist1, Arhgap39, Tbc1d15, Adamtsl1,
Hspa4l, Slc41a1, Itpripl2, Lratd2, Syt2, Nmnat2, Ostm1, Pdgfra, Uhrf1, Elovl2, Myo3a, Six3, Dip2c, Tshz2, Nkd1, KIAA0040, Enox2, Shroom3, Adamts7, Sik2, Gpatch2l, Rgs7, Gmfb, Pak2, Plxna2,
Ap1g1, Amotl1, Stac3, Zcchc3, Tpp1, Socs5, Tdp1, Rnf14, Celsr2, Lsm5, Zc3h11a, Letmd1, Ralbp1, Ebp, Vipas39, Spry4, Rabl3, Pex14, Kctd15, Mef2d, Edrf1, Crtam, Atp6v0a1, Col11a2, Mrpl30,
Dync2li1, Ptgis, Fkbp5, Rwdd4a, Timm8a1, Kcnip4, Neurog3, Csf1, Dok2, Tln2, Lpp, Chl1, Tmem131, Ppp1r3b, Wdr33, Atp2b1, Trim32, Sorl1, Gstm3, KIAA1755, Enc1, Ift46, Rab11b, Ank1, Cep350,
Rtn4ip1, Cacna1i, Lig3, Hdac9, Trib1, Wipf3, Tmem184b, Exoc2, Gnptab, Mctp2, Acsl1, CYP4F22, Kif1b, N4bp1, Tssk6, Vangl2, Chmp1b, Fam3c, Arhgef4, Tm9sf4, Bet1l, Acads, Brwd1, Tead1, Galnt14,
Atg5, Zfp609, Pitx1, Ascl3, Btrc, Rspo4, Atxn2l, Trim26, Lmo4, Tcf7l2, Rrm2b, Ptpro, Bbs1, Erlin2, E2f6, Rab27a, Epn1, Zmynd11, Mapk14, Xylt2, Vit, Fam53c, Sars1, Trim42, Thra,
Zbtb41, Map2k6, Tmem213, Stx12, Zscan22, Scara3, Tomm34, Rxfp3, Tmem19, Nek9, Tmem164, Cxcl12, Fezf2, H2az2, Tspoap1, Tbc1d12, Tff1, Serinc5, Eif1ax, Nek3, Mbd2, Nos1ap, Wdfy2, Dnajc8, Nrros,
Ak2, Hepacam, Cdcp1, Scn2a, Pag1, Coro1b, Rchy1, Wdfy1, Depdc1b, Ccpg1, Lyrm4, Myo1h, Hif1an, Gpr26, Bphl, E2f2, Trpv4, Shank2, Kat14, Wipf2, Syt3, Ndel1, Psma5, Sec14l1, Zfp516,
Synpo2, Dynll2, Fam114a2, Crlf3, Rbfox2, Slc35a2, Mavs, Osbpl6, Bend4, Strbp, Gfra1, Blcap, Prtg, Zfp185, Neurod2, Gid8, Akt2, C19ORF66, Otud7a, Lif, Tpk1, Celf1, ARMS2, Irf2bp2, Setd7,
Prrc1, Ppm1a, Urm1, Rtl6, Vps41, Rnf38, Tmem63c, Dmrta2, Clec16a, Cops7a, Slc31a1, Prdm2, Psme3, Cdsn, Kmt2a, Pde4d, Nfam1, Slc16a14, Prrt1, Zdhhc9, Slitrk3, Upk2, Usp46, Mlph, Zbtb22,
Fut9, Nubp1, Tspan11, Muc20, Rassf6, Slc16a9, Cps1, Slc25a44, Mmgt1, Slc13a2, Mdfic, KIAA1217, Nemp2, Ahnak2, Tbc1d2b, Dnm1, Lyrm9, Denr, Srp68, Zbtb44, Pex16, Dlx4, Ralb, Tesc, Sel1l,
En1, Grin2a, Slc30a2, Tpbg, Snta1, Prkacb, Erc2, Cert1, Pla2r1, Eda, Bckdk, Foxj2, Bltp3a, Tanc1, Nudcd3, Mn1, PRR23C, Kcnj9, Gnat2, Col6a2, Ggn, Ppp1r9b, Ing1, Cipc, Morn4,
Rad51b, Usp2, Sorbs3, Epn3, Pecam1, Arhgap26, Tat, Prpf4b, Pard3b, Snn, Tldc2, Sema4f, Lrrc32, Pou2f2, Cep164, Rnf222, Akap8, Bach2, Phf21a, Clspn, Topors, Insyn2b, Thsd7a, Tpm2, Spn,
Phf24, Tctn3, Rbbp5, Gabrb1, Iffo2, Relt, Slurp1, Ppp2r5c, Tmem65, Emsy, Dnm3, Sgsm1, Myd88, Bsn, Mucl3, Ctla4, Dennd1b, Sh3kbp1, Slc48a1, Csrnp2, Trak1, Cadps2, Shmt1, Lhpp, Map9,
Krt74, Fgfr4, Sgms2, Rasgrf2, Lancl1, Sirt3, Cdh23, Onecut2, Tnrc6b, Axin2, Mrps11, Pigs, Slc25a13, Ndp, Gm2a, Ecm1, Rbm4b, Baz2a, Clcn3, Itih5, Cdh13, Lhx9, Rimbp2, Sptb, Lrrc8c,
Cbln2, Wnt1, Sfrp1, Plekhg2, Trps1, Alppl2, Ano6, Cd164, Aqp7, Ddx5, Engase, Rhot1, Cbl, Mpz, Tmod2, Mtch1, Acss2, Tmem132c, Sox11, Tdrkh, Fzd2, Inpp5a, Dnah9, Slc38a1, Pi4k2a,
Lst1, Slc12a5, Fubp3, Lasp1, C8ORF34, Sh3pxd2a, Elf3, Cybrd1, Hnf1a, Ipmk, Irs1, Twf1, Ube2w, Asrgl1, Tent5c, Acox3, Fbxl18, Nsd1, Cpsf4, Srgap3, Tnks2, Atp2b2, Plpbp, Gosr1, Nell2,
Syt11, C18ORF21, Wdr36, Gpr6, Usp47, Rell1, Ccdc174, Pacsin1, Prkag1, Dctn5, Casz1, Gdnf, Shisa6, Gjd3, Kcnrg, Adam12, Myoz3, Mobp, Gapt, Camta1, Mpo, Klrg1, Eml6, Cdkn1c, Irx4,
Chd2, Scgb1a1, Ap5z1, Znrf1, Mid2, Erlin1, Shb, Ube2ql1, 6430548M08Rik, Bmpr2, Scn4b, Cdk2ap2, Stn1, Spred2, Pctp, Efr3b, Dph3, Lpin2, Efs, ALPP, Lclat1, Eppin, Col14a1, Rdh11, Ssh1,
Prelid2, Bak1, Pcgf5, Mmab, Nfat5, Lekr1, Ccdc92, Sox12, Sppl3, Ghrl, Ubl5, Apba1, Ythdf1, pc, Minar1, Rgs5, Ablim3, Epm2aip1, Trpa1, Xpr1, Sp7, Hoxa3, Ssx2ip, Tmbim6, Isca1,
Ccdc6, Pdpk1, Efhd2, Hpcal4, Crtc1, Thap11, Tmem9, Add2, Gpam, Pxdn, Xpo5, Chfr, Fam163a, Usp37, Ccdc186, Katnb1, Pacsin3, Flii, Rrbp1, Tet3, Dleu7, Chst10, Tpst2, Tnfrsf19, Slc24a2,
Zfp618, Mturn, Metap1, Fam135b, Igf1r, Ffar2, Csnk2a1, Adprh, Hoxd3, Mgrn1, Ski, G6pc3, Vapb, Acvr2b
